Organism: Homo sapiens
Source: miEAA, miRTarBase mature

microRNAs (4):
hsa-miR-218-5p, hsa-miR-16-5p, hsa-miR-221-3p, hsa-let-7a-5p

microRNA set: RBM6
